Relations of Homo sapiens SHQ1 in MSigDB transcription factor motif sets, through Pathway Commons

SHQ1 has its expression controlled by ELK1; GATA2.